ZBTB4 (zinc finger and BTB domain containing 4)
Homo sapiens, ChEA3 tissue library, retina

Content: genes co-expressed with the factor in samples of this tissue

Co-expressed genes (300):
NPTN SLC25A23 TBC1D17 ATP6V1E1 EVI5L MARK4 ZER1 NAPA SLC25A42 AP1B1 CC2D1A MRTFA WDTC1 AP2A1 TUBG2 SLC41A1 GPR108 ZNF358 SPRYD3 MIR1199 TCEA2 LBH CASKIN2 SEC14L2 GBF1
TMEM63B SEZ6L2 NRSN2 SMIM10L2B TOM1L2 ATP6AP1 MEGF9 TECPR2 PACSIN2 MARCHF2 PACS1 ARID5A OCEL1 TSHZ1 ABHD8 WBP2 SNX21 CLSTN1 PKIG TNK1 CFAP410 AGPAT3 PITPNM2 PRNP IDH3G
WFS1 RABAC1 CLPTM1 TNFSF13 CA11 ACO2 PLA2G6 ANXA6 DNAL4 ALDOA BCL2L13 EPDR1 PI4KB GRINA CDIP1 NR1H2 SLC6A8 CDIPT TMEM230 SPATA2 BHLHE41 ITPKC IFNAR1 MYPOP SNRPN
PDK2 LDHD LHPP ZFYVE1 B4GAT1 CNP KCTD2 UBAP1 FKBP8 MTCL1 PFKP SLC46A3 COPS7A INPP5A SUPT5H RNF208 RTL8C ACBD4 ATP1A1 GTPBP1 TEF ATP6V0C TOB1 DYRK1B TMEM94
ATG13 RARA OPTN SLC38A3 DBP CALCOCO2 RANBP3 EML3 SORT1 CHMP2A SYVN1 NR3C2 SEPTIN8 DEXI MEIS3P1 CD99L2 PPP1R7 ESS2 MED29 C17orf100 VPS37C TFPT PLCD3 RPSAP70 TPRG1L
SLC25A4 TESK1 FYCO1 TCEAL3 UBN1 IGIP RHBDL1 BCL6 LYNX1 ASMTL VEGFB CPEB4 BABAM2 PPP2R1A OSBPL1A GOT2 RAB11B ZNF574 GARIN5A INAFM1 PINK1 DDRGK1 DGCR2 ARL6IP5 VAT1L
TADA2B ACOT8 MLLT1 TBC1D22A SLC16A11 GLS2 LRFN3 TECR CTIF HTRA1 TOB2 LRRC8A ZDHHC5 TMEM38A FAM117A TMEM143 HCST MAPK3 SMIM11 ZBTB45 PMM1 NAT14 MRPL34 MPP2 DNAJB2
TLE5 RHBDD2 JDP2 TOLLIP ATG9A DUSP3 VPS11 BTBD2 DEDD2 MFGE8 CEP170B MAN2A2 UBE2M SYS1 ATP13A2 SOX15 PPP6R2 SPHK2 ABHD12 HCFC1R1 PANX2 MEF2D TMEM184B APLP2 WLS
ERLEC1 DYNLRB1 RETREG2 ATP6V1F OSBP2 SLC25A11 EPAS1 PSMF1 SELENOM HCN2 NMT1 NOL3 HSPB2 CHCHD10 NIPAL3 ANKRD24 PHYH AP2A2 ASPNAT SGTA NTN5 MIMS2 CCDC106 TBC1D10A BORCS6
TXN2 DYNLT3 TRAPPC9 SCAND1 SNX25 AK1 AC018755.16 RP11-81A22.5 AP3S2 PDXP GORASP2 AC004754.3 SUPT6H PNMA6A FIZ1 RAI2 ATP6V0D1 PPM1H ITM2B SCP2 TAB1 ABCF3 EHD3 AP3D1 CIC
KIF3B CLTB CCDC9 ASB13 COX4I1 MLST8 ILRUN MAP1LC3A PAF1 NFE2L1 TMEM175 APOL2 SNU13 GPI ALKBH5 NCDN ATP6AP2 EPS15L1 TMEM25 CHMP6 MEGF8 TMEM9B SUSD6 RNASEK CES2
FTL ADIPOR1 PCIF1 SUMO3 AIP KIAA0319L RAB4B IP6K1 KLC2 PLEKHB1 SLC45A1 NSMCE3 THAP7 ZNF865 PPDPF PFKL TSR2 IRF2BP1 CERS4 USP11 IPO13 PI4KA PNMA8B NUDT16L1 KLF9
